# TNFRSF1B

Organism: Homo sapiens
Source: miEAA, miRTarBase mature

microRNAs (11):
hsa-miR-193a-3p, hsa-miR-193b-3p, hsa-miR-19a-3p, hsa-miR-19b-3p, hsa-miR-299-3p, hsa-miR-3909, hsa-miR-6072, hsa-miR-6852-3p, hsa-miR-6884-3p, hsa-miR-6891-3p, hsa-miR-96-3p
